# mitochondrial electron transport, cytochrome c to oxygen

Organism: Macaca mulatta
Source: Gene Ontology annotations
Aspect: biological process
Evidence codes: IBA biological aspect of ancestor; IEA electronic annotation

The transfer of electrons from cytochrome c to oxygen that occurs during oxidative phosphorylation, mediated by the multisubunit enzyme known as complex IV.

Genes annotated directly (5):
- COX4I1 (cytochrome c oxidase subunit 4I1): involved in, IBA; IEA
- COX7C (cytochrome c oxidase subunit 7C): involved in, IBA; IEA
- COX5A (cytochrome c oxidase subunit 5A): involved in, IEA; IBA
- LOC707227: involved in, IBA; IEA
- COX4I2 (cytochrome c oxidase subunit 4I2): involved in, IEA; IBA

Genes annotated directly: involved in, IBA (7):
COX6A2, A0A5F8AKN5, CYCS, COX3, F7G769, LOC696956, A0A5F7ZJ50

Genes annotated directly: involved in, IEA (9):
- COX8A (cytochrome c oxidase subunit 8A)
- COX6C (cytochrome c oxidase subunit 6C)
- COX8C (cytochrome c oxidase subunit 8C)
- COX7A2L (cytochrome c oxidase subunit 7A2 like)
- COX7B2 (cytochrome c oxidase subunit 7B2)
- COX7B (cytochrome c oxidase subunit 7B)
- COX7A2 (cytochrome c oxidase subunit 7A2)
- COX5B (cytochrome c oxidase subunit 5B)
- COX7A1 (cytochrome c oxidase subunit 7A1)

Identifier: GO:0006123
Parent terms: is a aerobic electron transport chain; part of mitochondrial ATP synthesis coupled electron transport
